# TG(20:1(11Z)/22:6(4Z,7Z,10Z,13Z,16Z,19Z)/18:4(6Z,9Z,12Z,15Z))

Organism: Homo sapiens
Source: Harmonizome dataset HMDB Metabolites of Enzymes
Set type: metabolite
Association: protein-metabolite associations by manual literature curation
Measurement: association by literature curation

Genes (34):
- APOA1 (apolipoprotein A1)
- APOA4 (apolipoprotein A4)
- APOA5 (apolipoprotein A5)
- APOB (apolipoprotein B)
- APOC3 (apolipoprotein C3)
- APOE (apolipoprotein E)
- CD36 (CD36 molecule (CD36 blood group))
- CEL (carboxyl ester lipase)
- CES1 (carboxylesterase 1)
- CETP (cholesteryl ester transfer protein)
- CPT1A (carnitine palmitoyltransferase 1A)
- CPT1B (carnitine palmitoyltransferase 1B)
- CPT2 (carnitine palmitoyltransferase 2)
- DGAT1 (diacylglycerol O-acyltransferase 1)
- DGAT2 (diacylglycerol O-acyltransferase 2)
- LIPA (lipase A, lysosomal acid type)
- LIPC (lipase C, hepatic type)
- LIPE (lipase E, hormone sensitive type)
- LIPF (lipase F, gastric type)
- LIPG (lipase G, endothelial type)
- LPL (lipoprotein lipase)
- MGLL (monoglyceride lipase)
- MOGAT1 (monoacylglycerol O-acyltransferase 1)
- MOGAT2 (monoacylglycerol O-acyltransferase 2)
- MOGAT3 (monoacylglycerol O-acyltransferase 3)
- MTTP (microsomal triglyceride transfer protein)
- P4HB (prolyl 4-hydroxylase subunit beta)
- PLB1 (phospholipase B1)
- PNLIP (pancreatic lipase)
- PNLIPRP1 (pancreatic lipase related protein 1)
- PNLIPRP2 (pancreatic lipase related protein 2 (gene/pseudogene))
- PNPLA3 (patatin like domain 3, 1-acylglycerol-3-phosphate O-acyltransferase)
- PNPLA4 (patatin like domain 4, phospholipase and triacylglycerol lipase)
- SLC27A1 (solute carrier family 27 member 1)

Link: http://www.hmdb.ca/metabolites/HMDB50845
